TMOD1
Homo sapiens, Enrichr library BioPlex 2017

Set type: proteins that physically interact with the named protein or belong to its complex
Resource: http://bioplex.hms.harvard.edu/

Genes (13):
LRRFIP1, TBC1D4, MYO5C, SNX1, LSP1, MYO5B, PLEKHG6, AGTPBP1, NIN, SCIN, GSN, LRRFIP2, FLII
